Lateral meningocele syndrome
Homo sapiens, Orphanet rare diseases and associated genes

A rare genetic neurological disorder characterized by multiple lateral meningoceles, distinctive facial dysmorphism (including hypertelorism, downslanting palpebral fissures, posteriorly rotated ears, micrognathia, and high, narrow palate, among others), and skeletal abnormalities (e. g. vertebral anomalies, wormian bones, short stature, and scoliosis). Multiple additional features may present, such as conductive hearing impairment, hypotonia, and connective tissue and urogenital abnormalities. Cognition is usually normal.

Identifier: ORPHA:2789
Parent terms: is a Malformation of the neurenteric canal, spinal cord and column

Associated genes (1):
- NOTCH3 (notch receptor 3): disease-causing germline mutation(s) (gain of function), PMID:25394726
